Organism: Candida parapsilosis CDC317
Source: Gene Ontology annotations
Aspect: molecular function
Evidence codes: IEA electronic annotation

Genes annotated directly (1):
- NTG1: enables, IEA

GO term: 5-hydroxymethyluracil DNA N-glycosylase activity
Catalysis of the removal of 5-hydroxymethyluracil bases by cleaving the N-C1' glycosidic bond between the oxidized pyrimidine and the deoxyribose sugar.
Identifier: GO:0034043
Synonyms: 5-hmU DNA N-glycosylase activity
Parent terms: is a oxidized pyrimidine nucleobase lesion DNA N-glycosylase activity
